Organism: Homo sapiens
Source: miEAA, miRWalk GO mature

microRNAs (123):
hsa-let-7a-5p, hsa-let-7b-5p, hsa-let-7c-5p, hsa-let-7d-5p, hsa-let-7e-5p, hsa-let-7f-5p, hsa-miR-1-3p, hsa-miR-100-5p, hsa-miR-101-3p, hsa-miR-103a-3p, hsa-miR-106b-5p, hsa-miR-10a-5p, hsa-miR-10b-5p, hsa-miR-1180-3p, hsa-miR-122-5p, hsa-miR-1227-3p, hsa-miR-1229-3p, hsa-miR-124-3p, hsa-miR-1258, hsa-mir-1258, hsa-miR-125a-5p, hsa-miR-125b-5p, hsa-miR-1260b, hsa-miR-128-3p, hsa-miR-1296-5p,
hsa-miR-1303, hsa-miR-130a-3p, hsa-miR-130b-3p, hsa-miR-132-3p, hsa-miR-133a-3p, hsa-miR-144-3p, hsa-miR-145-5p, hsa-miR-148b-3p, hsa-miR-149-5p, hsa-miR-150-5p, hsa-miR-151a-5p, hsa-miR-155-5p, hsa-miR-15b-5p, hsa-miR-16-5p, hsa-miR-17-5p, hsa-miR-181a-5p, hsa-miR-181b-5p, hsa-miR-181c-5p, hsa-miR-185-5p, hsa-miR-186-5p, hsa-miR-18a-3p, hsa-miR-18a-5p, hsa-miR-192-5p, hsa-miR-193b-3p, hsa-miR-196a-5p,
hsa-miR-19a-3p, hsa-miR-19b-3p, hsa-miR-204-5p, hsa-miR-205-5p, hsa-miR-206, hsa-miR-20a-5p, hsa-miR-21-5p, hsa-miR-215-5p, hsa-miR-218-5p, hsa-miR-221-3p, hsa-miR-224-5p, hsa-miR-23b-3p, hsa-miR-24-3p, hsa-miR-25-3p, hsa-miR-26b-3p, hsa-miR-26b-5p, hsa-miR-27a-3p, hsa-miR-27b-3p, hsa-miR-29a-3p, hsa-miR-29c-3p, hsa-miR-30a-5p, hsa-miR-30b-5p, hsa-miR-30c-5p, hsa-mir-31, hsa-miR-32-5p,
hsa-miR-320a-3p, hsa-miR-320b, hsa-miR-324-3p, hsa-miR-324-5p, hsa-miR-330-3p, hsa-miR-331-3p, hsa-miR-335-5p, hsa-miR-339-5p, hsa-miR-33a-5p, hsa-miR-340-5p, hsa-miR-342-3p, hsa-miR-34a-5p, hsa-miR-361-3p, hsa-miR-373-3p, hsa-miR-374b-5p, hsa-miR-375-3p, hsa-miR-378a-3p, hsa-miR-378a-5p, hsa-miR-423-3p, hsa-miR-423-5p, hsa-miR-424-5p, hsa-miR-451a, hsa-miR-455-3p, hsa-miR-484, hsa-miR-500a-3p,
hsa-miR-501-5p, hsa-miR-503-5p, hsa-miR-505-3p, hsa-miR-615-3p, hsa-miR-632, hsa-miR-652-3p, hsa-miR-7-5p, hsa-miR-744-5p, hsa-miR-766-3p, hsa-miR-769-5p, hsa-miR-877-3p, hsa-miR-877-5p, hsa-miR-9-5p, hsa-miR-92a-3p, hsa-miR-92b-3p, hsa-miR-93-3p, hsa-miR-93-5p, hsa-miR-941, hsa-miR-96-5p, hsa-miR-98-5p, hsa-miR-99a-5p, hsa-miR-99b-3p, hsa-miR-99b-5p

microRNA set: GO0005764 lysosome
